Organism: Mus musculus
Source: Gene Ontology annotations
Aspect: molecular function
Evidence codes: IEA electronic annotation; ISO sequence orthology; ISS sequence or structural similarity

Genes annotated directly (1):
- Scp2 (sterol carrier protein 2, liver): enables, ISS; ISO; IEA

GO term: propionyl-CoA C2-trimethyltridecanoyltransferase activity
Catalysis of the reaction: 4,8,12-trimethyltridecanoyl-CoA + propanoyl-CoA = 3-oxopristanoyl-CoA + CoA.
Identifier: GO:0050632
Synonyms: propionyl-CoA C(2)-trimethyltridecanoyltransferase activity
Parent terms: is a acyltransferase activity, transferring groups other than amino-acyl groups
